# posterior spermathecal-uterine valve cell

Organism: Caenorhabditis elegans
Source: Alliance of Genome Resources curated wild-type expression

valve made of a single syncytium cell connecting spermatheca and uterine of posterior arm of hermaphrodite gonad.

Genes expressed here (11):
- lin-4 (ncRNA): (Nematoda Life Stage, in situ reporter) PMID:18981266
- mir-71 (ncRNA): (Nematoda Life Stage, in situ reporter) PMID:18981266
- mir-243 (ncRNA): (Nematoda Life Stage, in situ reporter) PMID:18981266
- mir-786 (ncRNA): (Nematoda Life Stage, in situ reporter) PMID:18981266
- mir-246 (ncRNA): (Nematoda Life Stage, in situ reporter) PMID:18981266
- mir-53 (ncRNA): (Nematoda Life Stage, in situ reporter) PMID:18981266
- mir-84 (ncRNA): (Nematoda Life Stage, in situ reporter) PMID:18981266
- mir-83 (ncRNA): (Nematoda Life Stage, in situ reporter) PMID:18981266
- mir-240 (ncRNA): (Nematoda Life Stage, in situ reporter) PMID:18981266
- let-7 (ncRNA): (Nematoda Life Stage, in situ reporter) PMID:18981266
- mir-259 (ncRNA): (Nematoda Life Stage, in situ reporter) PMID:18981266

Identifier: WBbt:0006867
Parent terms: is a spermathecal-uterine valve cell; part of posterior spermathecal-uterine junction
